EVX1 (even-skipped homeobox 1)
Homo sapiens, ChEA3 tissue library, other lower GI

Content: genes co-expressed with the factor in samples of this tissue

Co-expressed genes (300):
KRT81, PRAC2, GOLGA8DP, RP11-215A19.2, CTD-2134P3.2, AKR1C7P, PAGE5, OR7E101P, RP11-495P10.9, CTC-479C5.6, AC073135.8, CICP6, HMGN2P27, RPL23AP51, RP11-1281K21.2, IGKJ1, RP4-809F18.1, CTD-2012B7.1, IGHVII-44-2, HMGN2P35, AC007389.1, RP11-605P22.1, RP11-1221G12.2, GLUD1P6, SLC25A24P2,
MGAM2, TRBV11-3, OR6E1P, AC114737.3, SNX18P2, RP11-214K3.25, MT1DP, HNRNPA1P9, RP1-172N19.1, HCG22, SLC6A21P, RP11-12A20.11, RP11-727A23.8, BMS1P21, FAM74A3, OR52V1P, LY6L, TRAV8-3, TRGV8, RP11-402G3.5, SNX18P26, LILRP2, GUSBP8, FAM187B2P, TRBV11-1,
RP11-1223D19.2, ACKR5, ST3GAL1P1, AC007228.8, RPL23AP1, AC027682.1, DASS-23B5.1, OR8B1P, CDC50CP, RP11-34H11.3, HMGN2P20, CCDC179, AKR1C8, UOX, RP4-614O4.11, TRGV4, NBPF5P, ANTXRL, HNRNPA1P7, AC073464.7, BTG1P1, PPP1R2P1, XX-FW81066F1.2, AC005838.2, LRRC77P,
RP5-937E21.8, RP11-100G15.12, UBE2L2, OR52H2P, IGKC, CYP4F23P, RP11-113K21.3, ZNF839P1, CTB-79E8.3, ATXN3L, RBMY2TP, NBPF7P, RP11-454P7.3, PDZK1P1, HNRNPA1P62, BP-2171C21.2, RP11-345F18.1, AC007283.4, RP5-1059H15.1, CTD-2547E10.6, RP11-369J21.13, GS1-600G8.4, AC096579.13, RPL23AP11, ENPP7P7,
RP11-343C2.9, NME2P1, TMEM256P1, CTXN2, SLC25A24P1, RPL23AP18, RP11-12A20.4, RP11-303G3.6, CH17-478G19.2, KRT89P, RP11-885B4.2, IGKJ2, OR8T1P, RP11-23J9.6, RP11-481L19.2, IFNWP19, RP11-403F21.4, AC005779.2, RP11-265D19.6, RPS24P14, OR5BR1P, PTMAP3, RP11-433C9.3, HSFY2, XXBAC-BPG32J3.20,
RETNLB, RP11-440I14.4, CEACAM20, AC130709.1, OOSP1, RP11-212P7.1, CPLX3, RP11-756A22.7, CCDC196, ACSM4, RP11-903H12.5, RP11-128B16.5, SULT1A3, RP11-481L19.3, NBPF4, OR10Y1P, TRBV27, ZBTB45P1, GRIFIN, RP11-64D22.5, ENPP7P3, RP11-508N22.9, TRGV3, RP11-83J16.3, CRHBP,
OR5BA1P, PKD1L3, RP11-141C7.2, IMPA1P1, AC025263.3, RP11-586K12.13, RP11-15B24.3, RP1-172H20.4, ANTXRLP1, MRPS6P2, SIGLEC17P, AC092573.2, ZBTB32, UBE2Q2P6, OR5BK1P, TLX1, RP11-690I21.3, TRGV5, CPSF1P1, AC090958.5, RP11-382B18.5, PTMAP4, RP11-403I13.4, MALL, HCG27,
DNMT3L, ENPP7P2, ACTN3, RP11-123K3.4, FAM27D1, PFN1P4, PHB1P8, PGBD4P3, PFN1P9, RP11-84A14.6, RP11-425L10.1, SIGLEC22P, VENTXP6, MOXD2P, C5orf67, RP11-250H24.2, FMO2, RP4-803A2.2, BMS1P7, CDRT15P1, RP11-69H7.2, PCBP2, SERPINA15P, RP11-403P17.5, CTC-250P20.2,
TRGV1, PFN1P3, FOXD3, RP11-403I13.9, RP11-50E11.2, RP11-529I21.2, BMS1P3, API5P2, IDSP1, AC093724.2, TRGV2, RP11-77K12.5, RP11-141C7.5, NBPF6, FAM25EP, RP13-210D15.9, RP13-228J13.10, TMEM238L, RBBP4P2, CSPG4P13, AC010642.2, CDRT15, GPR79P, ZNF705EP, PTCHD3P1,
SEC16B, LGALS13, RP11-10K17.3, RP11-23J9.7, RP11-613H2.1, DEFB109B, RP11-192N10.2, AC010547.9, AC213203.1, TMEM247, FBP2, PFN1P6, CALR4P, MYH1, DEFB109D, KCNJ10, ENPP7P4, STRIP1, FAM238A, FKBP4P1, RP11-505K9.4, HTR3E, RP11-395A23.1, HMGN2P47, AP002884.2,
CD99P1, OR2A1, OR5BT1P, CT83, RP11-368M16.7, RP11-55J15.2, OR56B4, RP11-576N17.3, PPP2R2D, AP003419.11, VPS11, OR4B2P, GS1-259H13.13, CYP4F25P, SVIL2P, PDXDC1, MYADML2, SPTLC1P1, RP3-465N24.5, XXBAC-BPG181B23.6, SIGLEC6, RNF2P1, KRTAP5-2, HNRNPA1P17, RBMY2EP,
RPS9P1, LMAN1L, ZP3RP, RP11-453E17.3, AC055876.1, AF011889.5, RP11-986G18.3, PRSS51, AF213884.1, RP11-574E24.3, PXT1, AGAP13P, AP1B1P1, RP11-131M6.1, RNY4P13, MANEAL, HMGN2P28, XKR7, TRAJ53, RP11-236F9.2, IFITM4P, RP11-392E22.5, RPS21P4, RP11-262H14.11, RPSAP41
